# NONMMUG001173

Organism: Mus musculus
Source: miEAA, NPInter mature

microRNAs (4):
mmu-miR-216b-5p mmu-miR-340-5p mmu-miR-137-3p mmu-miR-384-3p
